Organism: Homo sapiens
Source: Harmonizome dataset DGIdb Drug Targets 2026
Set type: drug
Association: protein-drug associations by data aggregation and curation
Measurement: association by data aggregation

Genes (7):
CHRM2, CHRM3, CHRM1, CHRM5, CHRM4, CYP2D6, CYP3A4

Set: OXYBUTYNIN
An acetylenic compound that has formula C22H31NO3. (Chemical Entities of Biological Interest Ontology, CHEBI_7856)
Link: https://dgidb.org/results?searchType=drug&searchTerms=OXYBUTYNIN
